Relations of Homo sapiens TLR5 in curated interaction databases, through Pathway Commons

TLR5 interacts with ACOT12 (IntAct/BioGRID) [PMID 28514442]; CD22 (IntAct) [PMID 25187624]; CD33 (IntAct) [PMID 25187624]; CHSY3 (BioGRID) [PMID 33961781]; CNPY3 (IntAct/BioGRID) [PMID 28514442, 33961781]; CTDNEP1 (IntAct/BioGRID) [PMID 28514442, 33961781]; DDRGK1 (IntAct/BioGRID) [PMID 28514442]; DHRS3 (IntAct/BioGRID) [PMID 28514442, 33961781]; DHRS7 (IntAct/BioGRID) [PMID 28514442, 33961781]; MAN1A2 (IntAct/BioGRID) [PMID 28514442, 33961781]; MYD88 (IntAct/BioGRID/HPRD) [PMID 15107846, 16482509, 17583698]; PRXL2A (IntAct/BioGRID) [PMID 28514442, 33961781]; PTRH2 (IntAct/BioGRID) [PMID 28514442, 33961781]; RNF216 (BioGRID/HPRD) [PMID 15107846]; SIGIRR (HPRD) [PMID 12925853]; SIGLEC11 (IntAct) [PMID 25187624]; SIGLEC5 (IntAct) [PMID 25187624]; SIGLEC6 (IntAct) [PMID 25187624]; SIGLEC7 (IntAct) [PMID 25187624]; SIGLEC9 (IntAct) [PMID 25187624]; SNX14 (IntAct/BioGRID) [PMID 28514442, 33961781]; TLR1 (HPRD) [PMID 12600829]; TLR4 (HPRD) [PMID 12794153]; TMX2 (IntAct/BioGRID) [PMID 28514442, 33961781]; TP53 (BioGRID) [PMID 32807901].
TLR5 interacts with ZG16B (IntAct) [PMID 20802527].